Organism: Homo sapiens
Source: Enrichr library BioPlex 2017
Set type: proteins that physically interact with the named protein or belong to its complex
Resource: http://bioplex.hms.harvard.edu/

Genes (13):
- ZBTB48 (zinc finger and BTB domain containing 48)
- RPL28 (ribosomal protein L28)
- NXF2 (nuclear RNA export factor 2)
- HTR3A (5-hydroxytryptamine receptor 3A)
- MRTO4 (MRT4 homolog, ribosome maturation factor)
- ZC3HAV1 (zinc finger CCCH-type containing, antiviral 1)
- NCAPD3 (non-SMC condensin II complex subunit D3)
- ZC3H3 (zinc finger CCCH-type containing 3)
- ZNF22 (zinc finger protein 22)
- BHLHA15 (basic helix-loop-helix family member a15)
- H2AX (H2A.X variant histone)
- RPL30 (ribosomal protein L30)
- PPAN (peter pan homolog)

Gene set: HIST1H1C
